IRAK3 (interleukin 1 receptor associated kinase 3)
Homo sapiens, KEA3, HIPPIE library

Content: binding partners from HIPPIE

Interacting proteins (28):
- ADH1B (alcohol dehydrogenase 1B (class I), beta polypeptide)
- ATP6V0B (ATPase H+ transporting V0 subunit b)
- CD14 (CD14 molecule)
- CDCA5 (cell division cycle associated 5)
- COPB1 (coat protein complex I subunit beta 1)
- ECM1 (extracellular matrix protein 1)
- FOLR1 (folate receptor alpha)
- HOXB7 (homeobox B7)
- HSP90AA1 (heat shock protein 90 alpha family class A member 1)
- HSP90AB1 (heat shock protein 90 alpha family class B member 1)
- IL1R1 (interleukin 1 receptor type 1)
- IRAK1 (interleukin 1 receptor associated kinase 1)
- IRAK2 (interleukin 1 receptor associated kinase 2)
- IRAK3 (interleukin 1 receptor associated kinase 3)
- IRAK4 (interleukin 1 receptor associated kinase 4)
- KRT18 (keratin 18)
- KRT8 (keratin 8)
- LDB1 (LIM domain binding 1)
- MYD88 (MYD88 innate immune signal transduction adaptor)
- NGFR (nerve growth factor receptor)
- NOD2 (nucleotide binding oligomerization domain containing 2)
- NONO (non-POU domain containing octamer binding)
- NSA2 (NSA2 ribosome biogenesis factor)
- NTRK3 (neurotrophic receptor tyrosine kinase 3)
- STAT3 (signal transducer and activator of transcription 3)
- TICAM2 (TIR domain containing adaptor molecule 2)
- TOLLIP (toll interacting protein)
- TRAF6 (TNF receptor associated factor 6)
